Organism: Homo sapiens
Source: Enrichr library GO Biological Process 2026
Set type: genes annotated to a Gene Ontology biological process
Resource: http://www.geneontology.org/

Genes (28):
ACSM2A, ANGPTL3, ANGPTL4, ANGPTL8, APOA1, APOA4, APOA5, APOC1, APOC2, APOC3, APOC4, APOE, CETP, GCKR, GPIHBP1, HNF4A, IL18, LIPC, LPL, MLXIPL, MTLN, NR1H3, OSBPL11, OSBPL8, PLA2G12B,
PNPLA8, RORA, SCARB1

Set: Acylglycerol Homeostasis (GO:0055090)
